# myosin phosphatase regulator activity

Organism: Sus scrofa
Source: Gene Ontology annotations
Aspect: molecular function
Evidence codes: IBA biological aspect of ancestor; IEA electronic annotation

Binds to and modulates of the activity of myosin phosphatase.

Genes annotated directly (4):
- DMPK (DM1 protein kinase): enables, IEA
- PPP1R12A (protein phosphatase 1 regulatory subunit 12A): enables, IBA
- PPP1R12C (protein phosphatase 1 regulatory subunit 12C): enables, IBA
- PPP1R16B (protein phosphatase 1 regulatory subunit 16B): enables, IBA

Identifier: GO:0017020
Parent terms: is a protein phosphatase regulator activity
